# TRAP1

Organism: Homo sapiens
Source: miEAA, miRTarBase mature

microRNAs (19):
- hsa-miR-1180-3p
- hsa-miR-149-5p
- hsa-miR-16-5p
- hsa-miR-17-5p
- hsa-miR-186-5p
- hsa-miR-193b-3p
- hsa-miR-196a-5p
- hsa-miR-197-3p
- hsa-miR-222-3p
- hsa-miR-25-3p
- hsa-miR-26a-5p
- hsa-miR-324-5p
- hsa-miR-331-3p
- hsa-miR-342-3p
- hsa-miR-361-3p
- hsa-miR-424-5p
- hsa-miR-615-3p
- hsa-miR-769-3p
- hsa-miR-92a-3p
